regulation of proteolysis
Arabidopsis thaliana, Gene Ontology annotations

Any process that modulates the frequency, rate or extent of the hydrolysis of a peptide bond or bonds within a protein.

Identifier: GO:0030162
Synonyms: regulation of peptidolysis
Parent terms: is a regulation of protein metabolic process
Regulates: regulates proteolysis
Child terms with annotated genes: negative regulation of proteolysis (1); positive regulation of proteolysis (1); regulation of peptidase activity (1)
Aspect: biological process
Evidence codes: IBA biological aspect of ancestor; IMP mutant phenotype

Genes annotated directly (5):
- AT3G44160 (Outer membrane OMP85 family protein): involved in, IMP PMID:30792274
- AT4G08455 (BTB/POZ domain-containing protein): involved in, IBA
- CDC48 (cell division cycle 48): involved in, IMP PMID:30792274
- DAL1 (E3 Ubiquitin ligase family protein): involved in, IMP PMID:30792274
- RUB3 (ubiquitin-related protein 3): involved in, IBA

Further genes annotated to more specific terms (2):
CHIP AT1G17860
